# Magnesium Deficiency

Organism: Homo sapiens
Source: Harmonizome dataset DisGeNET Gene-Disease Associations
Set type: disease
Association: gene-disease associations curated from genetic association studies
Measurement: genetic association by data aggregation from genome-wide association and other genetic association studies

Genes (8):
ATP12A, ATP4A, ELN, FXYD2, IL6, SLC41A1, TNF, TRPM7

Link: https://www.disgenet.org/browser/0/1/0/C0024473
